Organism: Saccharomyces cerevisiae S288C
Source: Gene Ontology annotations
Aspect: biological process
Evidence codes: IMP mutant phenotype

Genes annotated directly (1):
- RPS31 (ubiquitin-40S ribosomal protein eS31 RPS31 fusion protein): involved in, IMP PMID:2538753

GO term: maturation of SSU-rRNA from tricistronic rRNA transcript (SSU-rRNA, LSU-rRNA,5S)
Any process involved in the maturation of a precursor Small SubUnit (SSU) ribosomal RNA (rRNA) molecule into a mature SSU-rRNA molecule from the pre-rRNA molecule originally produced as a tricistronic rRNA transcript that contains the Small Subunit (SSU) rRNA, Large Subunit (LSU) the 5S rRNA in that order from 5' to 3' along the primary transcript.
Identifier: GO:0002109
Parent terms: is a maturation of SSU-rRNA
